Organism: Mus musculus
Source: MSigDB 2026.2.Mm, Mammalian Phenotype Ontology

Members (30):
- Adcyap1 (adenylate cyclase activating polypeptide 1)
- Aebp1 (AE binding protein 1)
- Afap1 (actin filament associated protein 1)
- Apc (APC, WNT signaling pathway regulator)
- Apoe (apolipoprotein E)
- Cacna1a (calcium channel, voltage-dependent, P/Q type, alpha 1A subunit)
- Ccnd1 (cyclin D1)
- Espn (espin)
- Fmn2 (formin 2)
- Fosb (Fos B proto-oncogene, AP-1 transcription factor subunit)
- Foxb1 (forkhead box B1)
- Gnal (guanine nucleotide binding protein, alpha stimulating, olfactory type)
- Grin1 (glutamate receptor, ionotropic, NMDA1 (zeta 1))
- Hr (Hr, lysine demethylase and nuclear receptor corepressor)
- Lrp4 (low density lipoprotein receptor-related protein 4)
- Mitf (melanogenesis associated transcription factor)
- Mybl1 (Myb proto-oncogene like 1)
- Neurl1a (neuralized E3 ubiquitin protein ligase 1A)
- Nr2e1 (nuclear receptor subfamily 2, group E, member 1)
- Ocln (occludin)
- Oxt (oxytocin)
- Oxtr (oxytocin receptor)
- Peg3 (paternally expressed 3)
- Sirt1 (sirtuin 1)
- Sirt6 (sirtuin 6)
- Tbx15 (T-box 15)
- Tmie (transmembrane inner ear)
- Tusc2 (tumor suppressor 2, mitochondrial calcium regulator)
- Ube2q1 (ubiquitin-conjugating enzyme E2Q family member 1)
- Xrcc6 (X-ray repair cross complementing 6)

Gene set: MP_ABNORMAL_NURSING
females show anomlies in the feeding of offspring from mammary glands, or do not nurse offspring, or nurse offspring infrequently
Exact source: MP:0001382
